ADCK2 (aarF domain containing kinase 2)
Homo sapiens, KEA3, prePPI library

Content: binding partners predicted by PrePPI

Interacting proteins (83):
ADCK1, ADCK2, ADCK5, AKT1, AP2A1, ARHGEF18, AURKA, BCR, CAPN1, CCNA2, CCNB1, CCNC, CCND3, CCNE1, CCNG1, CCNP, CDK2, CDK5, CDK9, CNPPD1, COQ8A, CSNK1G2, CSNK2A1, CTR9, CUL1,
DNAJA1, DNAJA2, EGFR, EIF2D, EIF4A3, GNB1, GNB2, GRB2, GRK4, GSK3B, HDAC1, HSP90AA1, HSP90AB1, HSPA8, ILK, IRS4, KDM4B, LIMK1, M6PR, MAPK8IP3, MAST4, MINK1, MIPEP, MMS19, PDS5A,
PFKFB1, PHKG2, PKM, PLEKHA7, PLS3, POLG, PPP2R2A, PPP2R2B, PRKAG1, PRKCD, PRKD1, PRKD3, PRKX, PSKH1, PSKH2, PTPN7, RAD23B, RAF1, RPS6KA1, SCYL1, SIRT1, STK25, SUMO2, TRIB3, TRIM28,
USP39, VCP, YWHAB, YWHAE, YWHAG, YWHAH, YWHAQ, YWHAZ
